# proteasome-activating activity

Organism: Canis lupus familiaris
Source: Gene Ontology annotations
Aspect: molecular function
Evidence codes: IBA biological aspect of ancestor; IEA electronic annotation

Catalysis of the reaction: ATP + H2O = ADP + phosphate, which promotes unfolding of protein substrates, and channel opening of the core proteasome.

Genes annotated directly (1):
- PSMC2 (proteasome 26S subunit, ATPase 2): enables, IBA; IEA

Genes annotated directly: enables, IBA (7):
- PSMC1 (proteasome 26S subunit, ATPase 1)
- LOC119877792 (26S proteasome regulatory subunit 10B)
- PSMC3 (proteasome 26S subunit, ATPase 3)
- PSMC4 (proteasome 26S subunit, ATPase 4)
- LOC100687152 (26S proteasome regulatory subunit 6A-like)
- PSMC5 (proteasome 26S subunit, ATPase 5)
- A0A8I3P6M7

Identifier: GO:0036402
Synonyms: ATPase involved in positive regulation of proteasomal protein catabolic process; proteasomal ATPase activity; proteasome-activating ATPase activity
Parent terms: is a polypeptide conformation or assembly isomerase activity; is a ATP-dependent activity
